Organism: Gallus gallus
Source: Gene Ontology annotations
Aspect: biological process
Evidence codes: IEA electronic annotation

Genes annotated directly (1):
- FGF4: involved in, IEA

Further genes annotated to more specific terms (1):
FGF16

GO term: regulation of endothelial cell chemotaxis to fibroblast growth factor
Any process that modulates the frequency, rate or extent of endothelial cell chemotaxis to fibroblast growth factor.
Identifier: GO:2000544
Parent terms: is a regulation of cell chemotaxis to fibroblast growth factor; is a regulation of endothelial cell chemotaxis
Regulates: regulates endothelial cell chemotaxis to fibroblast growth factor
Child terms with annotated genes: positive regulation of endothelial cell chemotaxis to fibroblast growth factor (1)
